Organism: Homo sapiens
Source: GenCC gene-disease validity submissions

Genes (4):
- COL14A1 (collagen type XIV alpha 1 chain): limited (autosomal dominant, Ambry Genetics)
- COL20A1 (collagen type XX alpha 1 chain): limited (autosomal dominant, Ambry Genetics)
- KLF4 (KLF transcription factor 4): strong (autosomal dominant, PanelApp Australia) PMID:10431239 PMID:35168889
- SACK1G (scaffolding CK1 anchoring protein G): limited (autosomal recessive, PanelApp Australia) PMID:29138053

Disease: hereditary palmoplantar keratoderma
Identifier: MONDO:0019272
